Organism: Schizosaccharomyces pombe
Source: PomBase single-locus phenotype annotations

Genes whose perturbation gives this phenotype (3):
- arp3 (ARP2/3 actin-organizing complex actin-related protein subunit Arp3): arp3-c1 (amino_acid_mutation, Not assayed or wild type, microscopy) PMID:8978671
- cdc5 (splicing factor Cdc5): cdc5delta (deletion, microscopy) PMID:8313892
- pmh1 (transcription factor TFIIK complex ubiquitin-protein ligase E3 subunit, Pmh1): pmh1-26 (amino_acid_mutation, Not assayed or wild type, microscopy) PMID:15829570

Further genes annotated to more specific terms (12):
sbp1, mpg1, shk1, noc3, bgs1, adf1, nak1, clp1, mcs2, dre4, mog1, cdc15

Phenotype: mitotic cell cycle arrest before cell separation
A cellular process phenotype in which the mitotic cell cycle is arrested after the septum has formed, but before cells have separated, under conditions where arrest does not normally occur.
Identifier: FYPO:0002888
Synonyms: cell cycle arrest before cell separation during mitotic cell cycle; mitotic cell cycle arrest before cell separation after cytokinesis; mitotic cell cycle arrest before cell separation during vegetative growth; mitotic cell cycle arrest before mitotic cytokinetic cell separation
Parent terms: is a abnormally arrested mitotic cell cycle progression
Child terms with annotated genes: binucleate monoseptate cell with mitotic cell cycle arrest before cell separation (9); inviable binucleate aseptate cell with mitotic cell cycle arrest before cell separation (4)
